# PMC8190591-mmc4.xlsx-Table S6-Table S6 Up Regulated Genes In TARDBP Mutant Somas 95 Genes Related To Figure 3B

Organism: Homo sapiens
Source: Enrichr library Rummagene signatures
Set type: gene sets mined from supplementary tables of open-access papers
Resource: https://rummagene.com/

Labelled up (77):
ABCC12 ACTN3 ADGRG3 BPIFC BTLA CBLN2 CDH23 CHMP4C CHST13 CMKLR2 CNGA1 CNTN4 CSMD1 CSRP1 DNAJB8 DRAM1 EGFR EVPL FNDC9 FOLH1 FOLH1B FOXN4 GABRA6 GBX2 GPR6
GPRIN3 GSTT2 GSTT2B GUCY1A2 HEPHL1 HP HPR HTR5A IGLL1 IGLL5 IRAK1 IRGC IRX2 ITGB7 MARVELD3 MLKL MYH15 NECAB1 NMUR2 NPTX1 OLAH OR11H4 OR2L2 OR2L3 OR2L5
OR2L8 OVOL3 P2RY2 PDCD1 POU5F1 POU5F1B PPEF2 PPP1R1C PRTN3 PTX3 RBFOX1 RGS20 RPS28 SLC10A6 SLC39A2 SP8 SUSD3 SYNDIG1 TAS1R1 TCEAL3 TCEAL5 TMC5 TMEM132B TRIM58 TRIM71
VIPR1 YIPF7

Study: PMC8190591
